Organism: Homo sapiens
Source: Harmonizome dataset DisGeNET Gene-Disease Associations
Set type: disease
Association: gene-disease associations curated from genetic association studies
Measurement: genetic association by data aggregation from genome-wide association and other genetic association studies

Genes (927):
AADAT ABAT ABCA1 ABCB1 ABCB10 ABCD1 ACBD3 ACE ACE2 ACHE ACKR3 ACO1 ACO2 ACP3 ACSBG1 ACTB ACVR2B ACVRL1 ADA ADAM10 ADCYAP1 ADCYAP1R1 ADD1 ADGB ADIPOQ
ADM ADORA2A ADORA2B ADRA1A ADRA2B AGER AGO2 AGT AHI1 AHSA1 AHSG AIFM1 AIMP2 AKAP8L AKT1 ALB ALDH7A1 ALOX5 ALPI ALPP ANGPT1 ANGPT2 ANK1 ANXA3 AOC3
APAF1 APC2 APEX1 APLN APOE APP APRT AQP9 AR ARFGEF2 ARFIP2 ASAP1 ASAP2 ASIC1 ASRGL1 ATAD3A ATF2 ATF4 ATF5 ATF6 ATF7IP ATG16L1 ATG7 ATM ATN1
ATP2A2 ATRNL1 ATRX ATXN1 ATXN10 ATXN2 ATXN3 ATXN7 B2M BAG1 BAG3 BAP1 BAX BCAR1 BCHE BCL10 BCL11B BCL2 BCL2L1 BDNF BEAN1 BECN1 BGLAP BLZF1 BNIP3
BRCA1 BRD4 BRS3 BTRC C3 C5 C5AR1 C9orf72 CACNA1A CAD CALB1 CALB2 CALD1 CAMK2A CAP1 CARD16 CASP1 CASP2 CASP3 CASP6 CASP8 CAST CAT CAV1 CBS
CCHCR1 CCL2 CCL27 CCL4 CCL4L1 CCL4L2 CCL5 CCN2 CCT2 CD14 CD163 CD200 CD200R1 CD28 CD34 CD40 CD47 CDK20 CDK5 CDK5R1 CDK9 CDKL1 CDKN1A CDKN1B CDKN2A
CDX2 CERS1 CETP CFAP54 CFAP97 CHAT CHCHD2 CHEK2 CHI3L1 CHRDL2 CHRM1 CIB1 CKB CLCN1 CLDN5 CLOCK CMTR2 CNR1 CNR2 CNTF CNTN1 COIL COL11A2 COL4A2 COMT
CP CPLX2 CPQ CREB1 CREBBP CRH CRK CRMP1 CRP CRTC1 CRYAB CS CSE1L CSF1R CSF2 CSH1 CSH2 CTDSP1 CTNNB1 CTNND1 CUL1 CUX1 CX3CR1 CXCL12 CXCL3
CXCL8 CXCR6 CYBB CYP3A4 CYP46A1 CYSTM1 DAB2 DAPK2 DAXX DBH DCLK3 DCT DCTN4 DDIT3 DDIT4 DECR1 DENR DGKE DHCR24 DHFR DIABLO DICER1 DISC1 DLG1 DLG3
DLG4 DMD DNAH6 DNAJA1 DNAJA2 DNAJB1 DNAJB2 DNAJB6 DNAJC14 DNASE1 DNM1L DPP6 DPYSL2 DRD1 DRD2 DRD3 DRD5 DROSHA DTX1 DUSP1 DUSP2 E2F1 E2F2 EDNRA EGF
EGR1 EHMT1 EIF2AK2 EIF4E ELK1 EMP1 ENHO EPHA3 EPHB2 EPO ERCC6 ERFE ERN1 EVA1A EZH1 F11 F13A1 F13B F8A1 F8A2 F8A3 FAAH FABP4 FAM193A FAN1
FAP FBN1 FBXW7 FCGR3A FCGR3B FEN1 FGF13 FGF2 FGF21 FGF23 FGF9 FGFR2 FGFR3 FIS1 FLNA FLVCR1 FMR1 FOXO1 FOXO3 FOXO4 FOXP1 FOXP2 FUS FXN FZD4
GABBR2 GABPA GABRA2 GAD2 GAL GAP43 GAPDH GATA4 GBA2 GC GCG GDF15 GDNF GFAP GH1 GHRL GIP GIT1 GJA1 GJC2 GLO1 GLP1R GOLGA8G GPR151 GPR3
GPR42 GPR52 GPRC5C GPRC5D GPRC6A GPT GPX4 GPX6 GPX7 GRAP2 GRIK2 GRIK5 GRIN1 GRIN2A GRIN2B GRIN3A GRINA GRK4 GRM2 GRM5 GRN GSK3B GSR GSTK1 GSTO1
GSTO2 GTF2H1 GYS1 GZMB H2AX HAAO HACD1 HACE1 HAMP HAND1 HAP1 HCLS1 HCRT HDAC1 HDAC2 HDAC3 HDAC4 HDAC6 HDAC8 HDAC9 HES4 HIF1A HIP1 HIPK3 HJV
HLA-C HLA-DPB1 HMGB1 HMOX1 HNF4A HOMER1 HP HPCA HPGDS HSD17B6 HSF1 HSP90AA1 HSPA14 HSPA4 HSPA8 HSPD1 HTR1A HTRA2 HTT HYPK IAPP IDH1 IDO1 IDUA IER3
IFNA1 IFNA13 IFNA2 IFNG IFNL3 IFNL4 IFT57 IGF1 IGFALS IKBKB IL10 IL12A IL12B IL13 IL17A IL17RA IL18 IL1A IL1B IL2RB IL34 IL37 IL4 IL4R IL6
IL7 IL9 IMMT IP6K2 IPMK IRS2 ITGA2B ITPR1 ITPR3 JAG2 JPH3 KALRN KCNA1 KCNA5 KCNA6 KCNH4 KCNH8 KCNIP3 KDM5C KDM5D KDM6A KDR KEAP1 KHDRBS1 KHSRP
KIDINS220 KITLG KL KLF4 KLF6 KLK3 KMO KPNA1 KRT7 LAMC2 LBP LBR LCN2 LEP LGALS3 LGR6 LIMK1 LIN7A LIN7B LMNA LNPEP LOC102724560 LPA LPAR2 LPAR3
LPL LRP2 LTB LY6E LZTS3 MACROH2A1 MAGT1 MAOA MAOB MAP1S MAP2 MAP2K1 MAP2K2 MAP2K4 MAP2K6 MAP3K1 MAP3K5 MAPK1 MAPK10 MAPK11 MAPK14 MAPK8 MAPT MARCHF8 MBL2
MBNL1 MBNL2 MBP MC1R MCF2L MCIDAS MCL1 MECP2 METRN MFAP1 MFN2 MGLL MGP MIA MLF1 MLH1 MLH3 MLXIP MMP14 MMP2 MMP9 MNAT1 MOK MRC1 MRGPRX1
MRGPRX3 MRGPRX4 MRPS30 MSANTD1 MSH2 MSH3 MSN MSTN MSX1 MT-CYB MT-ND3 MT1A MT1B MT1E MT1F MT1G MT1H MT1M MT1X MTDH MTHFR MTHFSD MTNR1A MTOR MTPAP
MTR MTRR MUTYH MYLIP NAAA NAIP NAT10 NAT2 NCAM1 NCKIPSD NDUFA1 NEFH NEFL NEK1 NEUROD1 NF2 NFATC4 NFE2L2 NGB NGDN NGF NGFR NKX2-1 NLRP1 NLRP3
NNAT NOS1 NOS2 NOS3 NPC1 NPEPPS NPM1 NPPA NPSR1 NPY NPY2R NPY5R NR1H3 NR5A1 NREP NRF1 NRGN NRSN1 NSG1 NT5C2 NT5E NTF3 NTF4 NTRK2 NUB1
NUP43 NUP62 OGG1 OPA1 OPN1LW OPN4 OPTN OR10A4 OSR1 OXER1 P2RX7 P4HB PACSIN1 PAEP PAG1 PAM PANK2 PAPOLA PAPPA2 PARP1 PC PCBP1 PCBP4 PCM1 PCNA
PCP4 PDAP1 PDE10A PDE1B PDE4A PDE5A PDIA6 PDIK1L PDK3 PDLIM3 PENK PEX7 PF4 PGD PHGDH PHLPP1 PIAS1 PIK3CA PIK3CB PIK3CD PIK3CG PIN1 PITX3 PKIB PKN2
PLAG1 PLCG1 PMS2 PNKP PNP POLDIP2 PON1 POU5F1 PPARD PPARG PPARGC1A PPARGC1B PPP1R11 PPP1R12A PPP1R1B PPP1R2C PPP2R2B PPT1 PRKAA1 PRKAA2 PRKAB1 PRKCA PRKN PRL PRMT5
PRNP PROS1 PRPF40A PSAT1 PSEN1 PSEN2 PSG5 PSIP1 PSMC6 PSME3 PSMG1 PTBP1 PTCRA PTGS2 PTH PTK2B PTMA PTPN13 PTPN5 PTX3 PVALB PYCARD QPCT QPRT RAB11A
RAB7A RAB7B RAC1 RAF1 RAN RANBP2 RARB RASD2 RCAN1 RCOR1 REG3A RELN REN RENBP REST RET RGS12 RGS2 RIPK2 RLN2 RNASE4 RNF19A RNF4 ROCK1 ROS1
RPH3A RPS19 RPS6KA1 RPS6KB1 RRAS RRS1 RTL10 RXRA S100A12 S100A14 S1PR5 SBNO1 SBNO2 SCAMP5 SCLY SCN4A SELENBP1 SELENOP SEMA3A SERPINB6 SERPINE1 SETD2 SETDB1 SGCA SGK1
SGPL1 SGSM3 SH3BP2 SH3GL3 SHBG SIGLEC7 SIGMAR1 SIRT1 SIRT2 SIRT3 SIRT6 SKIL SKP1 SLC11A2 SLC12A1 SLC12A2 SLC12A5 SLC12A9 SLC18A2 SLC1A1 SLC1A2 SLC1A3 SLC1A6 SLC25A28 SLC29A1
SLC2A1 SLC2A3 SLC2A4 SLC39A8 SLC40A1 SLC6A3 SLC6A4 SLC9A1 SLC9A5 SLCO1B3 SLCO2A1 SLCO6A1 SLPI SMAD3 SMUG1 SNAP25 SNCA SNCB SNCG SOCS3 SOD1 SOD2 SORBS1 SORCS2 SORL1
SORT1 SOST SOSTDC1 SOX2 SOX4 SP1 SPHK1 SPHK2 SPN SPON2 SPP1 SPTBN2 SPTLC1 SQSTM1 SRI SRSF6 SST SSTR4 ST8SIA4 STAT3 STAT5A STAT5B STATH STH STIM2
STS STUB1 SUMO1 SUMO2 SUMO3 SUPT4H1 SV2A SV2B SV2C SYN1 TAC1 TAF4 TAL1 TARBP2 TARDBP TBC1D9 TBP TCERG1 TCF3 TET1 TFAM TFRC TGFB1 TGM1 TGM2
TGM3 TH TIMM23 TIMP1 TIMP2 TK2 TLR4 TM7SF2 TMED9 TMEM106B TNC TNF TNFRSF11B TNFRSF17 TNFRSF1B TNFRSF6B TNNI3 TOMM40 TP53 TPPP TRAF6 TREM2 TRIP10 TRPC1 TRPC4
TRPC5 TSHZ1 TSPO TTR TUBB4B TUG1 TUSC2 TWIST1 TWNK TXNRD1 TYMS UBB UBC UBD UBE2K UBE3A UBQLN1 UBQLN2 UBQLN4 UBR5 UBXN11 UBXN6 UCHL1 UCP1 UCP2
UGT1A1 ULK1 USP12 UTRN VCL VCP VDR VEGFA VIP VIPR2 VRK2 VWF WASHC5 WDR5 WWP1 XBP1 XIAP XPC XRCC6 ZBTB16 ZDHHC13 ZDHHC15 ZDHHC17 ZGLP1 ZMAT3
ZNF141 ZNF395

Gene list: Huntington Disease
Link: https://www.disgenet.org/browser/0/1/0/C0020179
